GO0016327 apicolateral plasma membrane
Homo sapiens, miEAA, miRWalk GO mature

microRNAs (13):
hsa-let-7b-5p, hsa-miR-296-3p, hsa-miR-124-3p, hsa-miR-375-3p, hsa-miR-342-3p, hsa-miR-122-5p, hsa-miR-335-5p, hsa-miR-26b-5p, hsa-miR-590-3p, hsa-miR-30c-5p, hsa-miR-21-5p, hsa-miR-324-5p, hsa-miR-101-3p
